Organism: Homo sapiens
Source: miEAA, NPInter mature

microRNAs (90):
- hsa-miR-10b-3p
- hsa-miR-1245a
- hsa-miR-1246
- hsa-miR-1252-5p
- hsa-miR-1271-5p
- hsa-miR-128-3p
- hsa-miR-1283
- hsa-miR-129-2-3p
- hsa-miR-1305
- hsa-miR-130a-3p
- hsa-miR-130b-3p
- hsa-miR-135a-5p
- hsa-miR-135b-3p
- hsa-miR-139-3p
- hsa-miR-141-3p
- hsa-miR-144-3p
- hsa-miR-148a-3p
- hsa-miR-148b-3p
- hsa-miR-152-3p
- hsa-miR-181b-5p
- hsa-miR-181d-5p
- hsa-miR-182-3p
- hsa-miR-193b-3p
- hsa-miR-200a-3p
- hsa-miR-204-5p
- hsa-miR-205-3p
- hsa-miR-211-5p
- hsa-miR-2117
- hsa-miR-216a-3p
- hsa-miR-222-3p
- hsa-miR-25-3p
- hsa-miR-301a-3p
- hsa-miR-301b-3p
- hsa-miR-3065-3p
- hsa-miR-30a-3p
- hsa-miR-30d-3p
- hsa-miR-30e-3p
- hsa-miR-3119
- hsa-miR-3122
- hsa-miR-3143
- hsa-miR-3150a-3p
- hsa-miR-3163
- hsa-miR-3168
- hsa-miR-32-3p
- hsa-miR-338-3p
- hsa-miR-340-3p
- hsa-miR-34b-3p
- hsa-miR-363-3p
- hsa-miR-3666
- hsa-miR-367-3p
- hsa-miR-3681-3p
- hsa-miR-374a-3p
- hsa-miR-4277
- hsa-miR-4278
- hsa-miR-4293
- hsa-miR-4295
- hsa-miR-4318
- hsa-miR-4324
- hsa-miR-4325
- hsa-miR-454-3p
- hsa-miR-492
- hsa-miR-513b-5p
- hsa-miR-514a-3p
- hsa-miR-514b-3p
- hsa-miR-515-3p
- hsa-miR-516a-3p
- hsa-miR-516b-3p
- hsa-miR-518a-3p
- hsa-miR-520f-3p
- hsa-miR-520g-3p
- hsa-miR-520h
- hsa-miR-527
- hsa-miR-532-3p
- hsa-miR-548l
- hsa-miR-578
- hsa-miR-602
- hsa-miR-615-3p
- hsa-miR-619-3p
- hsa-miR-627-5p
- hsa-miR-654-3p
- hsa-miR-655-3p
- hsa-miR-656-3p
- hsa-miR-663b
- hsa-miR-760
- hsa-miR-769-3p
- hsa-miR-892a
- hsa-miR-92a-1-5p
- hsa-miR-92b-3p
- hsa-miR-943
- hsa-miR-96-3p

microRNA set: NPTX1
